CGRRF1 (Homo sapiens): relations recorded in curated interaction databases

CGRRF1 interacts with AGR3 (IntAct/BioGRID) [PMID 32296183]; ALG13 (BioGRID) [PMID 26186194]; ARSG (IntAct/BioGRID) [PMID 28514442, 33961781]; ATAD1 (BioGRID) [PMID 32614325]; ATP1A3 (BioGRID) [PMID 26186194]; ATP1B3 (IntAct/BioGRID) [PMID 28514442, 33961781]; ATP2A3 (IntAct/BioGRID) [PMID 26186194, 28514442, 33961781]; B4GALT3 (IntAct/BioGRID) [PMID 28514442, 33961781]; BET1 (IntAct/BioGRID) [PMID 32296183]; BTNL3 (BioGRID) [PMID 33961781]; CBR1 (BioGRID) [PMID 32614325]; CBX6 (BioGRID) [PMID 26186194]; CD72 (IntAct/BioGRID) [PMID 32296183]; CDIPT (IntAct/BioGRID) [PMID 32296183]; CLN6 (BioGRID) [PMID 32614325]; COLEC12 (IntAct/BioGRID) [PMID 26186194, 28514442, 33961781]; COPE (BioGRID) [PMID 32614325]; CREB3 (IntAct/BioGRID) [PMID 21516116, 31515488]; CSK (BioGRID) [PMID 32614325]; CYB5B (IntAct/BioGRID) [PMID 32296183]; CYP51A1 (BioGRID) [PMID 26186194, 33961781]; DLL3 (BioGRID) [PMID 33961781]; DNAJC16 (BioGRID) [PMID 32614325]; DPYSL2 (BioGRID) [PMID 32614325]; EGFR (BioGRID) [PMID 31801577].
CGRRF1 interacts with EMC10 (BioGRID) [PMID 32614325]; EPHX4 (BioGRID) [PMID 26186194, 33961781]; EYA2 (BioGRID) [PMID 27432908]; FAM241B (IntAct/BioGRID) [PMID 32296183]; FAXDC2 (IntAct/BioGRID) [PMID 32296183]; FFAR2 (IntAct/BioGRID) [PMID 32296183]; FLYWCH2 (BioGRID) [PMID 33961781]; FOXD2 (IntAct/BioGRID) [PMID 26186194, 28514442, 33961781]; GLG1 (BioGRID) [PMID 26186194]; GPC1 (BioGRID) [PMID 33961781]; GPR151 (IntAct/BioGRID) [PMID 32296183]; GPR152 (IntAct/BioGRID) [PMID 32296183]; GRIN3B (BioGRID) [PMID 33961781]; HADH (BioGRID) [PMID 32614325]; HERPUD1 (BioGRID) [PMID 32614325]; HFE (BioGRID) [PMID 33961781]; ITCH (BioGRID) [PMID 32614325, 33961781]; ITGB2 (BioGRID) [PMID 33961781]; JAGN1 (IntAct/BioGRID) [PMID 32296183]; KCNMB3 (BioGRID) [PMID 33961781]; KIDINS220 (IntAct/BioGRID) [PMID 26186194, 28514442, 33961781]; KLRC1 (IntAct/BioGRID) [PMID 32296183]; LAPTM4B (IntAct/BioGRID) [PMID 32296183]; LNPEP (IntAct/BioGRID) [PMID 32296183]; MARCHF5 (IntAct/BioGRID) [PMID 32296183].
CGRRF1 interacts with MGST3 (BioGRID) [PMID 33961781]; MPPE1 (IntAct/BioGRID) [PMID 28514442, 33961781]; MTIF3 (IntAct/BioGRID) [PMID 32296183]; MYORG (IntAct/BioGRID) [PMID 28514442, 33961781]; N4BP2L2 (IntAct/BioGRID) [PMID 26186194, 28514442, 33961781]; NDUFS2 (BioGRID) [PMID 32614325]; NKAIN1 (BioGRID) [PMID 33961781]; PCDHAC2 (IntAct/BioGRID) [PMID 28514442, 33961781]; PDGFRB (IntAct/BioGRID) [PMID 28514442]; PEX10 (IntAct/BioGRID) [PMID 22493164]; PGAP2 (IntAct/BioGRID) [PMID 32296183]; PLEKHB2 (IntAct/BioGRID) [PMID 26186194, 28514442, 33961781]; PMEL (IntAct/BioGRID) [PMID 28514442, 33961781]; POM121 (BioGRID) [PMID 26186194]; POM121C (BioGRID) [PMID 26186194]; RHBDD1 (IntAct/BioGRID) [PMID 32296183]; RXFP1 (BioGRID) [PMID 33961781]; SCAMP4 (IntAct/BioGRID) [PMID 32296183]; SCAP (BioGRID) [PMID 33961781]; SCD (BioGRID) [PMID 32614325]; SIGMAR1 (BioGRID) [PMID 32614325]; SLC30A3 (IntAct/BioGRID) [PMID 32296183]; SLC30A8 (IntAct/BioGRID) [PMID 32296183]; SNCA (IntAct/BioGRID) [PMID 26496610]; SREBF2 (IntAct/BioGRID) [PMID 26186194, 28514442, 33961781].
CGRRF1 interacts with SUSD3 (IntAct/BioGRID) [PMID 32296183]; TM9SF2 (BioGRID) [PMID 32614325]; TMED6 (IntAct/BioGRID) [PMID 28514442, 33961781]; TMEM131L (BioGRID) [PMID 26186194, 33961781]; TMEM140 (IntAct/BioGRID) [PMID 32296183]; TMEM187 (IntAct/BioGRID) [PMID 32296183]; TMEM201 (BioGRID) [PMID 26186194, 33961781]; TMEM30A (IntAct/BioGRID) [PMID 26186194, 28514442, 33961781]; TMEM31 (BioGRID) [PMID 32296183]; TMEM97 (IntAct/BioGRID) [PMID 32296183]; TMPRSS2 (BioGRID) [PMID 34709727]; TMPRSS3 (IntAct/BioGRID) [PMID 28514442, 33961781]; TMPRSS4 (BioGRID) [PMID 34709727]; TMX2 (BioGRID) [PMID 32614325]; TPRG1 (IntAct/BioGRID) [PMID 32296183]; TTYH1 (BioGRID) [PMID 33961781]; UBE2U (IntAct/BioGRID) [PMID 19690564]; ULBP2 (BioGRID) [PMID 33961781]; USP33 (IntAct/BioGRID) [PMID 26186194, 28514442, 33961781]; VAMP7 (BioGRID) [PMID 32614325]; WBP2 (BioGRID) [PMID 33961781]; WLS (BioGRID) [PMID 32614325]; YIPF6 (IntAct/BioGRID) [PMID 32296183]; ZDHHC12 (BioGRID) [PMID 33961781]; ZFPL1 (IntAct/BioGRID) [PMID 32296183].
CGRRF1 interacts with ZNF503 (BioGRID) [PMID 26186194]; ZNRF4 (IntAct/BioGRID) [PMID 28514442, 33961781].